Drug targets in DrugBank (Homo sapiens), drug, status and target genes

Phenacemide (approved): SCN1A
Phenazopyridine (approved): SCN1A
Pramocaine (approved): SCN1A
Propoxycaine (approved): SCN1A
Tetrodotoxin (status not stated): SCN1A, SCN3A, SCN5A, SCN8A, SCN2A
Amylmetacresol (approved): SCN2A
Lidoflazine (approved, experimental): SCN3A, SLC29A1
Flecainide (approved, withdrawn): SCN4A, KCNH2, RYR2, SCN5A
Lidocaine (approved): SCN4A, SCN10A, SCN9A, SCN5A, ORM2, SCN11A, ORM1, EGFR
Parachlorophenol (approved): SCN4A
Propofol (approved): SCN4A, GABRB3, GABRB2, SCN2A, GABRA1
Acecainide (status not stated): SCN5A
Ajmaline (approved, experimental): SCN5A
Benzonatate (approved): SCN5A
Encainide (approved, withdrawn): SCN5A
Fosphenytoin (approved): SCN5A
Indecainide (approved): SCN5A
Moricizine (approved, withdrawn): SCN5A
Prilocaine (approved): SCN5A
Tocainide (approved): SCN5A
Funapide (status not stated): SCN9A
PF-05241328 (status not stated): SCN9A
Rufinamide (approved): SCN9A, GRM5
Vixotrigine (status not stated): SCN9A
Amiloride (approved): SCNN1A, PLAU, ASIC2, ASIC1, AOC1, SLC9A1, SCNN1G, SCNN1D, SCNN1B
Triamterene (approved): SCNN1A, SCNN1G, SCNN1D, SCNN1B
L-BENZYLSUCCINIC ACID (experimental): SCPEP1, CPA1
Secretin human (approved): SCTR
Sargramostim (approved): SDC2, PRG2, IL3RA, CSF2RB, CSF2RA
Malonate Ion (experimental): SDF2
Carboxin (approved, experimental): SDHA
2-Hexyloxy-6-Hydroxymethyl-Tetrahydro-Pyran-3,4,5-Triol (experimental): SDHD, SDHB, UQCRC1, ABO, UQCRB, UQCRQ, UQCRFS1, UQCR10, UQCRC2, CYC1, MT-CYB, UQCRH, ETFDH, SDHC, SDHA
Hexachlorophene (approved, withdrawn): SDHD, GLUD1, ESR1
Ubiquinone Q1 (experimental): SDHD, SDHB, SDHC, SDHA
D-alpha-Tocopherol acetate (approved, nutraceutical): SEC14L2, SEC14L3, PRKCB, NR1I2, PRKCA, ALOX5
alpha-Tocopherol succinate (approved, nutraceutical): SEC14L2, SEC14L3, PRKCB, DGKA, NR1I2, PRKCA, ALOX5
Vitamin E (approved, nutraceutical): SEC14L4, SEC14L2, SEC14L3, PRKCB, DGKA, NR1I2, PRKCA, ALOX5, PPP2CA, PPP2CB
Bimosiamose (status not stated): SELE
Uproleselan (status not stated): SELE
Baicalein (status not stated): SELL, TNF, GLO1, ALOX5, PREP, XDH, SELP
